# NEURODEVELOPMENTAL DISORDER WITH MOTOR ABNORMALITIES, SEIZURES, AND FACIAL DYSMORPHISM

Organism: Homo sapiens
Source: Rat Genome Database disease ontology annotations
Evidence codes: IAGP association of genotype and phenotype

This disease is characterized by global developmental delay, poor overall growth, severely impaired motor development with hypotonia and/or ataxia, and dysmorphic facial features. Affected individuals have impaired intellectual development, which can be severe.

Genes annotated directly (1):
- PUM1 (pumilio RNA binding family member 1): IAGP from OMIM; IAGP from ClinVar PMID:25741868

Identifier: DOID:9008128
Synonyms: NEDMSF
Parent terms: is a epilepsy; is a Neurodevelopmental Disorders; is a Motor Disorders
